NR2F6 (nuclear receptor subfamily 2 group F member 6) (part 1 of 2)
Homo sapiens, UniBind robust binding sites

Method: ChIP-seq peaks with a well-placed motif match, within 1000 bases of a transcription start site; from most of the collection's experiments

Genes with a site, most supported first (4107):
ENSG00000268903, ISG15, ATAD3A, NADK, ARHGEF16, C1orf174, LINC01134, EEF1DP6, KCNAB2, RNF207, ENSG00000226944, ICMT, ICMT-DT, MIR4252, PLEKHG5, RPL37P9, VAMP3, RNU1-7P, GPR157, ENSG00000289914, H6PD, SLC25A33, AL354956.1, DFFA, PEX14,
FBXO6, MAD2L2, AGTRAP, MFN2, AL096840.2, MIIP, LINC02766, DHRS3, AC254633.1, ENSG00000288927, AL031293.1, TMEM51-AS2, CASP9, DNAJC16, FBLIM1, SPEN, SPEN-AS1, ZBTB17, HSPB7, FAM131C, ENSG00000227959, LINC01772, RNU1-1, AL137802.2, ENSG00000285853,
RNU1-2, BX284668.6, ENSG00000290122, CROCC, SDHB, UBR4, EMC1-AS1, SLC66A1, AKR7A2, ENSG00000158747, MICOS10, MICOS10-DT, ENSG00000270136, UBXN10, PLA2G2C, MUL1, EIF4G3, AL031005.2, ZBTB40, Y_RNA, ID3, LYPLA2, CNR2, CLIC4, SYF2,
AL031432.4, STMN1, MIR3917, PAFAH2, CNKSR1, SH3BGRL3, UBXN11, CD52, HMGN2, RPS6KA1, ARID1A, AL512408.1, ENSG00000290006, TENT5B, SLC9A1, MAP3K6, LOC105376892, ENSG00000290123, AL353622.2, TAF12, AL360012.1, RNU11, EPB41, RPL27P4, SDC3,
RN7SL371P, SNRNP40, ZCCHC17, ENSG00000284543, SPOCD1, PTP4A2, LOC128031832, BSDC1, RBBP4, TSLIG1, AK2, TRIM62, PHC2, GPR199P, ENSG00000228348, CLSPN, COL8A2, THRAP3, MNMIP1, AKIRIN1, HEYL, LOC130932201, LINC02811, CAP1, SMAP2,
ZNF684, KCNQ4, AC119677.1, SLFNL1, SLC2A1-DT, CDC20, CDC20-DT, MED8, SZT2, IPO13, ENSG00000288573, DMAP1, ERI3, TMEM53, ARMH1, RPS8, AL592166.1, SNORD55, DYNLT4, BTBD19, ENSG00000290041, TMEM69, KLHL27, RAD54L, LRRC41,
UQCRH, ENSG00000291138, ENSG00000290081, TTC39A, EPS15-AS1, OSBPL9, TXNDC12, ZYG11B, CZIB, CZIB-DT, ENSG00000230138, NDC1, IFT25, MROH7, MROH7-TTC4, AL136985.2, LINC01748, NFIA, NFIA-AS1, ENSG00000236646, AK4, MIER1, IL23R, SERBP1, ENSG00000224493,
ENSG00000230863, RABGGTB, SNORD45C, MSH4, PIGK, ENSG00000289212, MIGA1, RNA5SP21, RPF1, SPATA1, GNG5, ODF2L, CLCA2, CLCA1, HS2ST1, LMO4, PKN2, LRRC8C, LRRC8C-DT, ENSG00000271949, ZNF326, ENSG00000228175, ENSG00000225446, LINC02609, ZNF644,
RWDD3, RWDD3-DT, PALMD, RTCA, ENSG00000224616, CDC14A, EXTL2, SLC30A7, AC104506.1, ENSG00000271578, ENSG00000227832, PRPF38B, ENSG00000290126, ENSG00000228665, AL356488.2, SCARNA2, SORT1, PSMA5, ENSG00000228420, AL450468.2, AHCYL1, KCNC4, KCNC4-DT, LAMTOR5, LAMTOR5-AS1,
CEPT1, DRAM2, WDR77, ATP5PB, SLC16A1, ENSG00000226419, PHTF1, TRIM33, SIKE1, TTF2, CD101-AS1, SPAG17, LOC105378930, WARS2, WARS2-AS1, RNVU1-19, AC253572.2, RNVU1-23, RNVU1-26, NBPF20, PDZK1, CD160, PEX11B, GNRHR2, LIX1L-AS1,
RBM8A, ENSG00000280778, ENSG00000289565, HJV, RNVU1-6, ENSG00000233396, AC239799.2, NBPF12, ENSG00000230832, RNVU1-8, BCL9, AC241644.1, RNVU1-2, MIR6077, RNVU1-27, H2AC20, H2BC21, OTUD7B, ANP32E, RNU2-17P, ADAMTSL4, ENSG00000203804, LOC112268239, HORMAD1, ARNT,
AL590133.1, LYSMD1, ENSG00000163156, ZNF687, ZNF687-AS1, PI4KB, AL391069.3, AL391069.1, LCE7A, S100A16, S100A1, S100A13, SNAPIN, LOC101928059, DENND4B, ENSG00000289935, RPS27, TPM3, AL162591.2, ENSG00000287064, SHC1, CKS1B, FLAD1, ZBTB7B, ENSG00000289103,
SLC50A1, DPM3, THBS3, MTX1, ENSG00000227773, ASH1L, MSTO1, RIT1, ARHGEF2, ARHGEF2-AS1, SLC25A44, MIR9-1HG, CRABP2, AL590666.1, DUSP23, LINC01133, PEA15, DCAF8, PEX19, ITLN2, DEDD, B4GALT3, NDUFS2, MPZ, AL592295.4,
AL592295.5, AL590385.1, FCRLA, FCRLB, DUSP12, ATF6, ATF6-DT, ENSG00000227243, UAP1, ENSG00000259788, PBX1-AS1, GPR161, TIPRL, AL031726.2, SLC19A2, Z99572.1, KIFAP3, RPL4P3, ENSG00000236741, METTL13, DNM3, SERPINC1, RABGAP1L-AS1, RABGAP1L, RNU6-307P,
CACYBP, LOC105371622, COP1, ENSG00000229407, XPR1, ENSG00000270711, LINC01732, ENSG00000228918, RGL1, ARPC5, NIBAN1, RNA5SP72, RO60, UCHL5, DENND1B, NEK7, KIF21B, AL358473.1, TMEM9, CSRP1, CSRP1-AS1, ELF3, ENSG00000235811, LGR6, PPP1R12B,
KLHL12, ENSG00000288925, BTG2, ZC3H11A, ZBED6, SNRPE, ENSG00000237379, AL592146.1, GOLT1A, ENSG00000226330, PPP1R15B, ENSG00000288934, RBBP5, NUCKS1, PFKFB2, YOD1, CD55, ENSG00000236911, NEK2, NEK2-DT, LPGAT1, LPGAT1-AS1, DTL, INTS7, AC092803.4,
RPS6KC1, KCTD3, LYPLAL1, LYPLAL1-DT, SEPTIN7P13, ENSG00000291068, FBXO28, AL117348.1, ACBD3, PSEN2, CDC42BPA, ZNF678, LOC101927401, TRIM11, AL139288.1, RAB4A, RAB4A-AS1, EGLN1, NTPCR, COA6, COA6-AS1, TBCE, LOC124904559, ERO1B, LGALS8,
LGALS8-AS1, OPN3, CHML, AL133390.1, EXO1, ENSG00000288723, CEP170, SMYD3-AS1, ZNF669, ENSG00000286747, ENSG00000290683, ENSG00000196242, ZNF672, PGBD2, GTPBP4, AL359878.1, AL451164.1, ENSG00000289994, AL513303.1, MIR6078, TASOR2, LOC105376387, CELF2, ENSG00000230322, DCLRE1C,
MEIG1, ENSG00000237470, NMT2, MINDY3, ENSG00000275001, TRDMT1, SKIDA1, AL358780.1, COMMD3, COMMD3-BMI1, ENSG00000279819, MSRB2, ENSG00000286924, ARHGAP21, PRTFDC1, ENSG00000285859, PDSS1, SELENOOLP, ENSG00000279212, ENSG00000271220, ENSG00000237936, MTPAP, ZNF438, ARHGAP12, ENSG00000217094,
ITGB1-DT, CREM, AL392046.1, ZNF248, ENSG00000236514, BMS1, HNRNPF, ENSG00000230555, ZNF487, ZNF485, ZNF22-AS1, ZNF22, PARGP1, TIMM23, NCOA4, MAPK8, ENSG00000248682, HMGB1P50, ASAH2B, AL589794.2, UBE2D1, CCDC6, SIRT1, SLC25A16, ENSG00000214875,
SRGN, HK1, AIFM2, SAR1A, ASCC1, ANAPC16, AC073389.3, BMS1P4-AGAP5, GLUD1P3, BMS1P4, ENSG00000290737, SEC24C, LOC124902453, CHCHD1, ENSG00000288823, NDST2, AC063962.1, KAT6B, VDAC2, COMTD1, AL133481.1, ZCCHC24, ANXA11, TSPAN14, ENSG00000233703,
BMPR1A, AC067750.1, RNU1-19P, SNCG, IFIT3, HECTD2, TNKS2, TNKS2-DT, FGFBP3-AS1, EXOC6, AL358613.2, ENTPD1-AS1, ZNF518A, AC021037.1, MIR607, LCOR, LOC112268065, Metazoa_SRP, AVPI1, GOT1, GOT1-DT, ENTPD7, AL133353.1, HIF1AN, SLF2,
AL138762.1, SEMA4G, LZTS2, KAZALD1, ARMH3, GBF1, NFKB2, BORCS7, ENSG00000270316, AL358790.1, RPS15AP29, COL17A1, GSTO1, ADD3, ADD3-AS1, SHOC2, BBIP1, AL139120.1, ENSG00000234393, SHTN1, AC023283.1, SLC18A2, SLC18A2-AS1, RAB11FIP2, CASC2,
EIF3A, ENSG00000289126, ENSG00000271343, SFXN4, BAG3, INPP5F, WDR11, WDR11-DT, ENSG00000288757, CTBP2, AL157888.1, EDRF1-DT, BCCIP, UROS, PRAP1, MTG1, AC069287.3, SIRT3, PSMD13, NLRP6, IFITM1, ENSG00000288681, IFITM3, AC136475.5, SIGIRR,
LRRC56, HRAS, RASSF7, LMNTD2, LMNTD2-AS1, GATD1, GATD1-DT, AP2A2, AC091196.1, CTSD, TRPC2, ART5, ART1, STIM1, STIM1-AS1, MIR4687, ENSG00000230593, OR55B1P, ENSG00000231070, OR51T1, ENSG00000176752, AC104389.2, HBD, ENSG00000229988, ENSG00000290652,
OR52B6, TRIM6, TRIM6-TRIM34, SMPD1, HPX, PPFIBP2, IPO7, ZBED5, ZBED5-AS1, AC124276.1, ENSG00000254680, TEAD1, CYP2R1, SOX6, SAAL1, ENSG00000255254, ENSG00000256464, UEVLD, FANCF, KIF18A, METTL15, ARL14EP, ARL14EP-DT, PAX6, QSER1,
CSTF3, CSTF3-DT, CD59, ENSG00000284969, ENSG00000289526, AC068205.1, ENSG00000254512, ENSG00000283483, ALKBH3-AS1, AC087521.3, TSPAN18, PEX16, MDK, AMBRA1, ENSG00000243802, AC018410.2, PSMC3, PTPMT1, MTCH2, CNOT12, SLC43A1, LPXN, ENSG00000289621, LINC02739, ENSG00000255139,
STX3, MRPL16, CBLIF, MS4A6A, MS4A4A, TMEM138, FADS3, FTH1, SCGB1A1, GANAB, UQCC3, TAF6L, AP001160.2, TMEM179B, AP001160.3, SLC3A2, LGALS12, MARK2, NAA40, COX8A, ENSG00000256100, FKBP2, LOC114841035, PPP1R14B, PPP1R14B-AS1,
AP001453.2, ESRRA, MIR7155, CCDC88B, RPS6KA4, AP005273.1, RASGRP2, PYGM, SF1, ENSG00000269038, ATG2A, BATF2, SYVN1, ENSG00000255200, AP000944.1, SLC25A45, NEAT1, ENSG00000278050, ENSG00000278144, ENSG00000279243, ENSG00000290061, SIPA1, AP006287.2, KLC2, LOC124902694,
B4GAT1-DT, SLC29A2, LOC124900311, MRPL11, DPP3, ENSG00000255517, ENSG00000250105, RCE1, KDM2A, GRK2, TBC1D10C, PTPRCAP, ENSG00000283257, ENSG00000231793, NUDT8, ALDH3B1, TCIRG1, ENSG00000289908, PPP6R3, AP000439.3, DHCR7, DHCR7-DT, NADSYN1, RNF121, XNDC1N,
XNDC1N-ZNF705EP-ALG1L9P, LRTOMT, ANAPC15, INPPL1, LINC01537, PDE2A, PDE2A-AS1, MIR4692, ARAP1, STARD10, P2RY6, RELT, UCP2, AP003717.4, ENSG00000254755, INTS4, ALG8, KCTD21-AS1, USP35, KCTD21, RAB30, CREBZF, PICALM, HIKESHI, FZD4,
FZD4-DT, CTSC, LOC101929174, NAALAD2, ENSG00000278953, ENSG00000270578, ENSG00000270689, ARHGAP42, ARHGAP42-AS1, ENSG00000281655, MSANTD4, SLC35F2, RAB39A, ACAT1, AP002433.1, C11orf65, DDX10, TIMM8B, SDHD, ENSG00000255292, TTC12, TTC12-DT, AP002518.2, AP003174.1, BUD13-DT,
SIK3, AP000936.1, PAFAH1B2, ENSG00000254678, SMIM35, CD3D, ATP5MG, AP001267.1, ENSG00000285827, AP004609.1, RN7SL688P, CENATAC, ENSG00000255121, VPS11, LOC124902769, DPAGT1, ENSG00000289124, NLRX1, CBL, RNF26, C1QTNF5, TRIM29, TLCD5, ARHGEF12, ZNF202,
ENSG00000290080, TMEM225, KCNJ5, PRDM10, PRDM10-DT, IQSEC3, NINJ2, NINJ2-AS1, LINC00942, ENSG00000289832, ENSG00000271500, CACNA2D4, ITFG2, ITFG2-AS1, ENSG00000258325, CCND2, ENSG00000285901, GAPDH, AC006064.1, COPS7A, AC125494.3, ENSG00000288814, EMG1, PHB2, ENSG00000290146,
C1RL, C1RL-AS1, C3AR1, M6PR, KLRK1-AS1, ETV6, LRP6, BORCS5, LOH12CR2, APOLD1, GPRC5A, GPRC5D-AS1, ATF7IP, ENSG00000214772, ARHGDIB, DERA, AEBP2, ETNK1, ETNK1-DT, ENSG00000279173, ENSG00000255968, ENSG00000233381, KIF21A, SLC2A13, GXYLT1,
RNU6-249P, ARID2, ENSG00000273015, ENSG00000289229, SLC38A1, ENSG00000257924, RPAP3, ENSG00000257433, HDAC7, SENP1, PFKM, AC125611.3, TMBIM6, AC131157.1, RPL26P33, ATF1, TMT1A, ENSG00000289695, SLC11A2, LETMD1, TFCP2, SMAGP, ACVRL1, AC055736.1, KRT5,
KRT77, IGFBP6, SOAT2, MYG1, AAAS, SP7, HOXC10, ENSG00000251151, ENSG00000273049, CBX5, SCAT2, MIR148B, ENSG00000257477, GTSF1, CD63, MMP19, PYM1, IKZF4, RPS26, AC034102.3, AC034102.7, MYL6, MYL6B-AS1, CS, PAN2,
STAT2, BAZ2A, PTGES3, R3HDM2, R3HDM2-DT, GLI1, MBD6, DDIT3, AVIL, ENSG00000257953, PPM1H, RASSF3, TBC1D30, GNS, ENSG00000288591, ENSG00000213344, CAND1, MDM2, YEATS4, CNOT2, PRANCR, KCNMB4, LOC124900332, CAPS2, ENSG00000257839,
METTL25, CCDC59, RPL6P25, ATP2B1, ATP2B1-AS1, ENSG00000274647, ENSG00000258125, LINC01619, AC123512.1, MTCH2P2, EEA1, ENSG00000257512, SOCS2, SOCS2-AS1, ENSG00000186076, AC073655.1, NR2C1, SNRPF, SNRPF-DT, NEDD1, AC007656.1, GAS2L3, RNU6-1068P, CHPT1, AC010205.1,
NT5DC3, ENSG00000257327, UQCC6, GLT8D2, RPL30P12, SSH1, ANKRD13A, GPN3, FAM216A, PPTC7, BRAP, ACAD10, ALDH2, HECTD4, PTPN11, DDX54, RITA1, DRC10, TPCN1, SLC8B1, SDS, RBM19, AC078880.4, AC079384.2, MIR4472-2,
MAP1LC3B2, AC125603.3, RNFT2, FBXO21, RFC5, PEBP1, CCDC60, PRKAB1, RAB35, RAB35-AS1, GCN1, RPLP0, RPS20P31, RNF10, LOC128071547, P2RX4, RNF34, KDM2B, AC084018.1, PSMD9, ENSG00000256950, AC069503.4, LINC02985, CLIP1, ENSG00000289831,
ZCCHC8, AC127002.2, SBNO1-AS1, KMT5A, SNRNP35, GTF2H3, EIF2B1, ATP6V0A2, AC068790.3, RNU6-927P, ENSG00000256128, AC079949.1, AC079949.2, AC079949.5, ENSG00000279581, PUS1, ENSG00000255992, EP400P1, ENSG00000280150, ENSG00000280311, ANKLE2, RNU6-55P, MPHOSPH8, XPO4, SAP18,
LOC124900339, ENSG00000235438, ENSG00000289217, PARP4, ATP8A2, ENSG00000223782, MTIF3, ENSG00000289827, LNX2, LINC00426, ALOX5AP, ENSG00000234535, AL161891.1, SUPT20H, PROSER1, NHLRC3, NAA16, VWA8, VWA8-AS1, ENSG00000226519, SMIM2-AS1, ENSG00000230731, LINC01198, SUCLA2, FNDC3A,
RNASEH2B, RNU6-65P, RNY1P6, SUGT1, SUGT1-DT, MIR759, TDRD3, TM9SF2, ENSG00000280734, ENSG00000203441, CLYBL, PCCA, ENSG00000274605, FGF14-IT1, FGF14-AS2, TPP2, TEX30, ANKRD10, AL442128.2, ATP11A, ENSG00000274922, LAMP1, UPF3A, OR4N2, CCNB1IP1,
PARP2, AL355075.4, RPPH1, PIP4P1, PNP, METTL17, NDRG2, AL161668.4, ZNF219, TMEM253, LOC100129923, CHD8, METTL3, OXA1L, OXA1L-DT, MRPL52, LRP10, ACIN1, SLC7A8, BCL2L2, PABPN1, AP1G2, NRL, DCAF11, IRF9,
RIPK3, STXBP6, AL356756.1, HEATR5A, HEATR5A-DT, DTD2, ENSG00000203546, SPTSSA, SRP54, MIPOL1, TTC6, SEC23A, SEC23A-AS1, PNN, PNN-AS1, FKBP3, ENSG00000289531, FRMD6, ENSG00000258537, GNG2, DDHD1, DDHD1-DT, CNIH1, DLGAP5, LOC440180,
NAA30, ACTR10, TIMM9, KIAA0586, JKAMP, L3HYPDH, SIX4, WDR89, LOC105370532, MTHFD1, ZBTB25, ZBTB1, AL355076.2, MIR4708, MIR625, GPHN, ATP6V1D, EIF2S1, RDH12, RPL7AP5, SUSD6, AC004817.3, RGS6, DPF3, RBM25,
ENSG00000252839, PTGR2, ENSG00000258653, COQ6, FAM161B, ENTPD5, ACYP1, ZC2HC1C, TMED10, AL691403.2, JDP2, ENSG00000259319, ENSG00000289918, FLVCR2, IRF2BPL, AC007686.3, ADCK1, GALC, RNU6-835P, HISLA, RNU4-92P, NRDE2, LINC02321, CPSF2, NDUFB1,
UBR7, GON7, AL356017.1, AL137786.3, EVL, ENSG00000258620, RPL26P4, MOK, ANKRD9, TRAF3, ENSG00000288610, ADSS1, AL583722.2, ZBTB42, CEP170B, TEX22, CRIP1, ENSG00000257341, NIPA2, NPAP1, ARHGAP11B-DT, ARHGAP11B, MTMR10, ENSG00000259720, SCG5,
AC123768.5, KATNBL1, EMC4, SPRED1, SRP14, SRP14-DT, ENSG00000259409, ENSG00000279409, INO80, EXD1, CHP1, ITPKA, MIR626, MIR4310, TMEM87A, GANC, CAPN3, ZNF106, TMEM62, MAPDA, LCMT2, TUBGCP4, ZSCAN29, TP53BP1, MAP1A,
SERF2, MIR1282, SORD2P, DUOX1, AC051619.6, SHF, DUT, SPPL2A, AP4E1, ENSG00000273674, TMOD3, AC023906.3, ARPP19, PIGB, LINC03065, POLR2M, AC084781.1, MINDY2, MINDY2-DT, GTF2A2, BNIP2, ICE2, RORA-AS1, LACTB, USP3-AS1,
HERC1, OAZ2, SLC51B, CLPX, CILP, ENSG00000279268, RNU5B-1, IGDCC3, DENND4A, SMAD3, C15orf61, IQCH-AS1, ENSG00000245750, THAP10, LRRC49, THSD4, CT62, PKM, STOML1, ENSG00000275527, CLK3, AC100835.1, CYP1A1, COX5A, PPCDC,
PRMT2IP, COMMD4, LOC101929408, NRG4, RCN2, AC090181.2, ENSG00000290666, IREB2, ST20-MTHFS, ENSG00000288604, MESD, CPEB1, ENSG00000259707, SNHG21, AC105339.6, UBE2Q2P1, LINC00933, PDE8A, NTRK3-AS1, AEN, ISG20, MFGE8, ABHD2, AC013565.3, KIF7,
SEMA4B, GDPGP1, CIB1, ENSG00000284626, AC091167.5, ZNF774, FURIN, RCCD1, ENSG00000258384, SLCO3A1, AC015574.1, NR2F2-AS1, LYSMD4, SELENOS, SNRPA1, SNRPA1-DT, MPG, ENSG00000230428, MIR5587, PIGQ, NHLRC4, RHOT2, METRN, HAGHL, UBE2I-AS1,
UBE2I, AC120498.9, AL031600.2, TELO2, JPT2, MRPS34, EME2, LINC00254, ENSG00000289722, GFER, SYNGR3, AC005606.2, MLST8, BRICD5, MIR3677, KCTD5, PRSS33, PRSS21, AC004233.1, AC004233.2, RNU1-22P, OR1F1, LINC00921, ENSG00000290183, ZNF263,
ZNF174, ZSCAN32, DNASE1, TRAP1, LOC105371062, ENSG00000280063, PAM16, CORO7-PAM16, CORO7, DNAJA3, ENSG00000261442, ENSG00000140650, TMEM186, CLEC16A, TXNDC11, ENSG00000262420, GSPT1, SNX29, NPIPB2, AC010333.3, PARN, PDXDC1, NDE1, MARF1, MIR484,
ABCC1, ARL6IP1, ENSG00000260342, SMG1, AC099518.6, AC005632.6, USP31, UBFD1, EARS2, CHP2, RBBP6, TNRC6A, AC133552.5, ZKSCAN2, ZKSCAN2-DT, SULT1A2, SH2B1, AC133550.3, RABEP2, SPNS1, ENSG00000261067, ENSG00000198106, ENSG00000289029, ENSG00000290680, ENSG00000205534,
MIR3680-2, CDIPT, CDIPTOSP, AC120114.2, TAOK2, TBX6, MAPK3, ZNF48, SEPHS2, SRCAP, SRCAP-AS1, ENSG00000280211, ZNF629, MIR762HG, FBXL19, FBXL19-AS1, BCKDK, PYCARD-AS1, ITGAX, AC026471.4, ENSG00000289889, MYLK3, DNAJA2, DNAJA2-DT, PHKB,
ITFG1, SIAH1, ENSG00000279842, LOC124903784, MIR3935, CPNE2, ADGRG3, AC018552.2, MMP15, AC009118.2, LOC107984807, NOL3, LRRC36, KCTD19, HSD11B2, AC009061.1, AC027682.5, CTCF, LOC100505942, ENKD1, C16orf86, NUTF2, ENSG00000261884, AC020978.6, ENSG00000279621,
SLC7A6, CYB5B, NQO1, PDXDC2P-NPIPB14P, PDXDC2P, ENSG00000290709, ENSG00000261348, TAT-AS1, ATXN1L, PSMD7, PSMD7-DT, MLKL, ZNRF1, TMEM231, MON1B, LOC105371354, LOC112268165, AC009159.1, C16orf46-AS1, ENSG00000279476, AC099524.1, MBTPS1, ENSG00000260018, KLHL36, LINC02139,
COX4I1, EMC8, ENSG00000289423, C16orf95, C16orf95-DT, FBXO31, MAP1LC3B, ZFPM1, RNF166, APRT, GALNS, TRAPPC2L, CBFA2T3, ENSG00000256982, SLC22A31, ANKRD11, AC133919.2, RILP, TLCD2, MIR22HG, ENSG00000272911, CLUH, AC005696.1, RAP1GAP2, CTNS,
SHPK, ENSG00000262304, ATP2A3, UBE2G1, GGT6, CXCL16, GLTPD2, PFN1, ENO3, SPAG7, AC004771.4, CAMTA2, AC004771.3, C1QBP, MIR497, MIR195, GABARAP, ENSG00000279641, ELP5, CTDNEP1, CHRNB1, SHBG, WRAP53, TP53, ENSG00000288748,
ENSG00000288929, NAA38, CNTROB, PER1, TMEM107, ENSG00000266824, RANGRF, AC135178.2, MYH10, AC027045.2, SCO1, ADPRM, DNAH9, ENSG00000263684, AC005277.1, AC005304.1, COX10, COX10-DT, ENSG00000230647, PMP22, ENSG00000179277, PIGL, UBB, SNHG29, ENSG00000277108,
PLD6, ENSG00000279428, MIEF2, SHMT1, MIR1180, MTCO1P39, AKAP10, TMEM11, TMEM11-DT, FTLP13, AC061975.1, TMEM97, VTN, ALDOC, TRAF4, FAM222B, MIR451B, MIR451A, ENSG00000264066, MIR144, MIR4732, GIT1, ANKRD13B, CORO6, NSRP1,
AC104984.2, hsa-mir-423, MIR423, MIR3184, TBC1D29P, ENSG00000279337, ATAD5, AC138207.9, EVI2B, RAB11FIP4, ENSG00000278977, LRRC37B, ENSG00000264300, AC026620.1, CCL2, AC060766.4, SLFN14, PEX12, AC015849.2, MRM1, ENSG00000275613, SYNRG, AC243585.2, MIR378J, SOCS7,
MLLT6, AC006449.2, MIR4726, LOC105371762, LOC100287808, PCGF2, PSMB3, PIP4K2B, CWC25, MIR4727, CACNB1, STARD3, PNMT, MIEN1, GSDMB, ORMDL3, LRRC3C, AC090844.2, NR1D1, MSL1, CDC6, RARA, ENSG00000287644, KRT10-AS1, ENSG00000278954,
EIF1, NKIRAS2, DNAJC7, KCNH4, STAT5B, AC099811.5, ENSG00000289579, NAGLU, WNK4, BECN1, PSME3, MIR6781, RPL27, VAT1, BRCA1, NBR1, ENSG00000267002, ENSG00000267340, ARL4D, ETV4, MPP2, LSM12, SLC25A39, LOC124904009, GPATCH8,
CCDC43, ENSG00000279879, GJC1, GFAP, MIR6784, PLCD3, ACBD4, ARHGAP27, PLEKHM1, KANSL1, KPNB1, KPNB1-DT, TBKBP1, SCRN2, SP6, SP2, ENSG00000264920, COPZ2, MIR152, SKAP1-AS2, HOXB3, AC103702.1, MIR196A1, ATP5MC1, IGF2BP1,
AC091133.3, PHB1, CACNA1G, ANKRD40, AC005920.1, AC005920.3, TMEM100, PCTP, SCPEP1, MRPS23, AC015813.1, ENSG00000290039, TRIM37, LOC124904039, MIR4729, RNFT1, RNFT1-DT, ENSG00000280852, AC005828.5, DCAF7, ENSG00000288894, TACO1, SMARCD2, TCAM1P, SNORD104,
SNHG25, SNORA50C, ENSG00000281311, MILR1, DDX5, CEP95, RPL17P41, BPTF, LRRC37A16P, PRKAR1A, LINC01482, ENSG00000230258, FDXR, TRIM80P, ARMC7, SLC25A19, ENSG00000228007, GALK1, ACOX1, TEN1, TEN1-CDK3, ENSG00000228218, UBALD2, ENSG00000267518, JMJD6,
METTL23, SEC14L1, LOC112268198, TMC6, TK1, AFMID, LINC01993, CYTH1, USP36, C1QTNF1-AS1, CARD14, MIR1250, CEP131, ENSG00000185168, MIR4740, AC139149.1, MIR6786, MCRIP1, ARHGDIA, PCYT2, AC145207.1, DCXR, DUS1L, FASN, CSNK1D,
ENSG00000287737, ENSG00000279744, QTGAL, ENSG00000262352, CLUL1, ENOSF1, MYL12A, AP005329.3, MYL12B, MYL12-AS1, TGIF1, ENSG00000262001, DLGAP1-AS6, LINC00667, ENSG00000264575, AP001496.2, AP005202.1, LINC00668, AP001531.1, AP005899.2, NAPG, AP001180.2, CHMP1B, ENSG00000266955, AFG3L2,
CEP76, PSMG2, ZNF519, RNU6-316P, RBBP8, AC090912.1, MIR4741, AC011731.1, ENSG00000265888, RNF125, ENSG00000263917, ZNF397, SLC14A1, SIGLEC15, ELOA2, RNU6-1131P, MEX3C, MBD2, TCF4, WDR7, TXNL1, FECH, ENSG00000267396, TNFRSF11A, AC064801.1,
BCL2, RTTN, LOC105372180, LINC02864, ENSG00000282508, ENSG00000282339, PLPP2, MADCAM1, POLRMT, FSTL3, RPS2P52, PTBP1, CFD, AC004528.2, TMEM259, RNU6-2, ABCA7, ARHGAP45, SBNO2, ENSG00000267736, STK11, NDUFS7, ENSG00000248015, C19orf25, UQCR11,
ENSG00000267059, ADAT3, SCAMP4, DOT1L, SGTA, ZNF77, TLE2, NCLN, MFSD12, AC005786.2, ENSG00000266959, ENSG00000279590, MRPL54, ENSG00000289254, ZBTB7A, CREB3L3, EBI3, AC007292.2, LRG1, ENSG00000267385, DPP9, MIR7-3HG, MIR7-3, PLIN3, ALKBH7,
AC010503.1, AC010503.2, TRIP10, GPR108, ENSG00000269680, ENSG00000269761, ENSG00000283679, XAB2, PET100, ENSG00000268400, TIMM44, AC010336.8, ENSG00000289255, AC022146.2, ENSG00000167774, RPS28, NDUFA7, RAB11B, MIR4999, RAB11B-AS1, PRAM1, ZNF414, ZNF317, ZNF559, ZNF559-ZNF177,
ZNF426, ZNF426-DT, ZNF561, ZNF561-AS1, ZNF562, OLFM2, SHFL, AC020931.1, MRPL4, AC011511.3, ICAM1, ICAM4, ZGLP1, ENSG00000167807, FDX2, ICAM3, RAVER1, ATG4D, KRI1, CDKN2D, C19orf38, CARM1, SMARCA4, KANK2, ENSG00000267082,
ENSG00000267174, AC011472.3, CCDC159, PRKCSH, ODAD3, ECSIT, ACP5, ZNF627, ENSG00000289985, ZNF441, ZNF700, ENSG00000267179, ZNF844, ZNF44, ENSG00000196826, ENSG00000230310, ZNF564, TNPO2, AC018761.1, AC018761.2, RTBDN-AS1, GCDH, LYL1, NACC1, AC005546.1,
STX10, IER2, ZSWIM4, RFX1, AC022098.4, RLN3, IL27RA, AC022098.2, PALM3, ENSG00000141858, PRKACA, LOC124904642, ASF1B, ADGRL1-AS1, ENSG00000266913, TECR, DNAJB1, MIR639, ADGRE2, HACL2, CYP4F22, CYP4F3, CLEC4OP, ENSG00000273782, ENSG00000288618,
TPM4, AP1M1, AC020911.3, MED26, ENSG00000141979, TMEM38A, SIN3B, OCEL1, NR2F6, MRPL34, DDA1, HMGB3P29, AC010319.3, TMEM221, AC008761.2, ARRDC2, IL12RB1, RAB3A, AC005759.1, PDE4C, IQCN, PGPEP1, GDF15, MIR3189, ISYNA1,
AC010335.1, CRTC1, ENSG00000288837, ENSG00000213999, GATAD2A, GMIP, ZNF253, ZNF430, ZNF714, ZNF429, AC123912.2, ZNF100, ZNF43, ZNF675, ZNF681, RPSA2, LINC00662, LINC02987, ERVE-5, LOC124904682, C19orf12, ENSG00000289030, CCNE1, PDCD5, NUDT19,
ENSG00000267475, AC008738.6, AC008738.2, LSM14A, ZNF181, AC020910.5, SCN1B, HPN, LGI4, LSR, AC002128.1, ENSG00000289845, COX6B1, KMT2B, SDHAF1, TBCB, POLR2I, ENSG00000279504, LINC00665, ZNF529, ZNF529-AS1, YIF1B, MAP4K1-AS1, AC104534.1, HNRNPL,
SIRT2, NFKBIB, PAK4, ENSG00000213926, LRFN1, SAMD4B, MIR4530, PLEKHG2, TIMM50, ENSG00000226025, DYRK1B, ENSG00000291312, ZNF780A, AC005614.1, ENSG00000269749, MIR641, SERTAD1, AC010271.2, NUMBL, ITPKC, COQ8B, SNRPA, ACTMAP, CYP2T1P, ENSG00000237118
